# CAC codon-amino acid adaptor activity

Organism: Candida parapsilosis CDC317
Source: Gene Ontology annotations
Aspect: molecular function
Evidence codes: ISM sequence model

A triplet codon-amino acid adaptor activity that recognizes a CAC codon.

Genes annotated directly (3):
- tH(GUG)3mt: enables, ISM PMID:9023104
- tH(GUG)2: enables, ISM PMID:9023104
- tH(GUG)1: enables, ISM PMID:9023104

Identifier: GO:0033426
Parent terms: is a triplet codon-amino acid adaptor activity
